microRNA set: RP4-665J23.1
Species: Homo sapiens
Database: miEAA, NPInter mature

microRNAs (1):
- hsa-miR-182-3p
